GOBP_MAINTENANCE_OF_CELL_NUMBER
Homo sapiens, MSigDB 2026.2.Hs, GO biological process

maintenance of cell number

Exact source: GO:0098727

Members (123):
- PROX1 (prospero homeobox 1)
- DSG2 (desmoglein 2)
- RBX1 (ring-box 1)
- WDR43 (WD repeat domain 43)
- SIRT6 (sirtuin 6)
- ELAVL1 (ELAV like RNA binding protein 1)
- NOTCH1 (notch receptor 1)
- PHF10 (PHD finger protein 10)
- ING2 (inhibitor of growth family member 2)
- SETD6 (SET domain containing 6, protein lysine methyltransferase)
- SMARCD1 (SWI/SNF related BAF chromatin remodeling complex subunit D1)
- ING1 (inhibitor of growth family member 1)
- PADI4 (peptidyl arginine deiminase 4)
- TAF6L (TATA-box binding protein associated factor 6 like)
- SOX9 (SRY-box transcription factor 9)
- CDH2 (cadherin 2)
- SIX2 (SIX homeobox 2)
- RBBP4 (RB binding protein 4, chromatin remodeling factor)
- YME1L1 (YME1 like 1 ATPase)
- REST (RE1 silencing transcription factor)
- TP63 (tumor protein p63)
- CNOT2 (CCR4-NOT transcription complex subunit 2)
- TCF15 (transcription factor 15)
- FZD7 (frizzled class receptor 7)
- LNCPRESS1 (lncRNA p53 regulated and ESC associated 1)
- SINHCAF (SIN3-HDAC complex associated factor)
- JAG1 (jagged canonical Notch ligand 1)
- ACTL6A (actin like 6A)
- ZNF322 (zinc finger protein 322)
- CNOT3 (CCR4-NOT transcription complex subunit 3)
- NANOGP1 (Nanog homeobox pseudogene 1)
- SMARCC1 (SWI/SNF related BAF chromatin remodeling complex subunit C1)
- SOX2 (SRY-box transcription factor 2)
- CDC73 (cell division cycle 73)
- CUL4A (cullin 4A)
- WNT9B (Wnt family member 9B)
- NANOS2 (nanos C2HC-type zinc finger 2)
- DLL1 (delta like canonical Notch ligand 1)
- ARID4A (AT-rich interaction domain 4A)
- BICRA (BRD4 interacting chromatin remodeling complex associated protein)
- DIS3L2 (DIS3 like 3'-5' exoribonuclease 2)
- BRMS1 (BRMS1 transcriptional repressor and anoikis regulator)
- LOXL2 (lysyl oxidase like 2)
- CUL4B (cullin 4B)
- ZNF706 (zinc finger protein 706)
- MIR145 (microRNA 145)
- BICRAL (BICRA like chromatin remodeling complex associated protein)
- BCLAF3 (BCLAF1 and THRAP3 family member 3)
- ARID4B (AT-rich interaction domain 4B)
- ASCL2 (achaete-scute family bHLH transcription factor 2)
- KAT2A (lysine acetyltransferase 2A)
- SMARCA4 (SWI/SNF related BAF chromatin remodeling complex subunit ATPase 4)
- POU5F1 (POU class 5 homeobox 1)
- SKI (SKI proto-oncogene)
- ESRRB (estrogen related receptor beta)
- MMP24 (matrix metallopeptidase 24)
- NCOA3 (nuclear receptor coactivator 3)
- OGT (O-linked N-acetylglucosamine (GlcNAc) transferase)
- NOG (noggin)
- MTF2 (metal response element binding transcription factor 2)
- METTL3 (methyltransferase 3, N6-adenosine-methyltransferase complex catalytic subunit)
- SIN3A (SIN3 transcription regulator family member A)
- TBX1 (T-box transcription factor 1)
- SMARCA2 (SWI/SNF related BAF chromatin remodeling complex subunit ATPase 2)
- PHF19 (PHD finger protein 19)
- LIN28A (lin-28 RNA binding posttranscriptional regulator A)
- LIG4 (DNA ligase 4)
- DDB1 (damage specific DNA binding protein 1)
- KLF4 (KLF transcription factor 4)
- BRD9 (bromodomain containing 9)
- ZFP36L2 (ZFP36 like 2 zinc finger CCCH-type)
- SAP30 (Sin3A associated protein 30)
- TET1 (tet methylcytosine dioxygenase 1)
- CTNNB1 (catenin beta 1)
- LEO1 (LEO1 component of Paf1/RNA polymerase II complex)
- SUDS3 (SIN3A corepressor complex component SDS3)
- HES5 (hes family bHLH transcription factor 5)
- DPF2 (double PHD fingers 2)
- NODAL (nodal growth differentiation factor)
- LBH (LBH regulator of Wnt signaling pathway)
- SAP30L (SAP30 like)
- BSX (brain specific homeobox)
- KIT (KIT proto-oncogene, receptor tyrosine kinase)
- HMGA2 (high mobility group AT-hook 2)
- SMARCB1 (SWI/SNF related BAF chromatin remodeling complex subunit B1)
- ZIC1 (Zic family zinc finger 1)
- BCL7A (BAF chromatin remodeling complex subunit BCL7A)
- IGF1 (insulin like growth factor 1)
- TUT4 (terminal uridylyl transferase 4)
- NANOG (Nanog homeobox)
- PAF1 (PAF1 component of Paf1/RNA polymerase II complex)
- PRDM14 (PR/SET domain 14)
- HES1 (hes family bHLH transcription factor 1)
- GNL3 (G protein nucleolar 3)
- RTF1 (RTF1 homolog, Paf1/RNA polymerase II complex component)
- METTL14 (methyltransferase 14, N6-adenosine-methyltransferase non-catalytic subunit)
- CNOT1 (CCR4-NOT transcription complex subunit 1)
- SRRT (serrate, RNA effector molecule)
- NR5A2 (nuclear receptor subfamily 5 group A member 2)
- CTR9 (CTR9 component of Paf1/RNA polymerase II complex)
- ZNF358 (zinc finger protein 358)
- ZC3H13 (zinc finger CCCH-type containing 13)
- LINC-ROR (long independently transcribed non-coding RNA, regulator of reprogramming)
- BCL7B (BAF chromatin remodeling complex subunit BCL7B)
- ARID1A (AT-rich interaction domain 1A)
- SS18 (SS18 subunit of BAF chromatin remodeling complex)
- DCAF5 (DDB1 and CUL4 associated factor 5)
- HDAC1 (histone deacetylase 1)
- SELENON (selenoprotein N)
- PIWIL2 (piwi like RNA-mediated gene silencing 2)
- HDAC2 (histone deacetylase 2)
- SAP130 (Sin3A associated protein 130)
- NANOGP8 (Nanog homeobox retrogene P8)
- ACTL6B (actin like 6B)
- SMARCE1 (SWI/SNF related BAF chromatin remodeling complex subunit E1)
- TAF5L (TATA-box binding protein associated factor 5 like)
- RBBP7 (RB binding protein 7, chromatin remodeling factor)
- PTN (pleiotrophin)
- MYC (MYC proto-oncogene, bHLH transcription factor)
- BCL7C (BAF chromatin remodeling complex subunit BCL7C)
- ACTB (actin beta)
- BRMS1L (BRMS1 like transcriptional repressor)
- ZIC3 (Zic family zinc finger 3)
